Organism: Homo sapiens
Source: Harmonizome dataset TISSUES Curated Tissue Protein Expression Evidence Scores
Set type: tissue
Association: protein-tissue associations by integrating evidence from manual literature curation
Measurement: association by literature curation

Genes (28):
- DNASE1 (deoxyribonuclease 1)
- ASAH1 (N-acylsphingosine amidohydrolase 1)
- EPO (erythropoietin)
- HAMP (hepcidin antimicrobial peptide)
- SERPINA1 (serpin family A member 1)
- PRG4 (proteoglycan 4)
- CSF1 (colony stimulating factor 1)
- CD55 (CD55 molecule (Cromer blood group))
- GALC (galactosylceramidase)
- RNASE1 (ribonuclease A family member 1, pancreatic)
- LYZ (lysozyme)
- SCGB1A1 (secretoglobin family 1A member 1)
- FN1 (fibronectin 1)
- TNFRSF1B (TNF receptor superfamily member 1B)
- AMBP (alpha-1-microglobulin/bikunin precursor)
- B2M (beta-2-microglobulin)
- RNASE2 (ribonuclease A family member 2)
- GAA (alpha glucosidase)
- MASP2 (MBL associated serine protease 2)
- IGLV3-21 (immunoglobulin lambda variable 3-21)
- CD59 (CD59 molecule (CD59 blood group))
- FBLN5 (fibulin 5)
- F2 (coagulation factor II, thrombin)
- PSAP (prosaposin)
- TNFRSF1A (TNF receptor superfamily member 1A)
- ALB (albumin)
- AMY2B (amylase alpha 2B)
- KLK1 (kallikrein 1)

Gene list: urine
Waste material that is secreted by the kidney in vertebrates, is rich in end products of protein metabolism together with salts and pigments, and forms a clear amber and usually slightly acid fluid in mammals but is semisolid in birds and reptiles. (BRENDA Tissue and Enzyme Source Ontology, BTO_0001419)
